Organism: Homo sapiens
Source: ChEA3 tissue library, breast
Content: genes co-expressed with the factor in samples of this tissue

Co-expressed genes (300):
ACRBP, P2RY12, GFI1B, NFE2, TM6SF1, TMEM140, CXCR2P1, MPIG6B, ALOX12, CLEC1B, DAPP1, PF4, PTCRA, RP11-1180F24.1, SH3BGRL2, GRAP2, CMTM5, MPP1, GATA1, RGS18, TNFSF4, PPBPP2, EFHC2, HEMGN, LY6G6F,
PTP4A2P2, ENKUR, BEND2, P2RX1, AL078584.1, SLFN14, GP1BA, MARCHF2, NAT8B, TREML1, SELP, RP11-578F21.9, AC007906.1, BIN2, WHAMMP2, TUBB1, CAVIN2, PIP4P2, GUCY1B1, RRM2P3, MEIS1, CFAP161, SNCA, TRIM40, LIMS1,
HBQ1, SPX, RP3-370M22.8, MAP3K7CL, PPBP, CCDC175, MLH3, NT5C3A, MORC1, XK, MTRNR2L7, GP6, GNG11, FRMD3, ANKRD55, ARMC3, GNG8, RGS10, RP11-142C4.5, KIF28P, GLYATL1P1, RGS6, SMIM5, ASS1P1, ICAM2,
PTGS1, PXT1, ANKDD1B, DDX11L10, FAM81B, RAB37, F13A1, ACCSL, SUCNR1, GGTA1P, SNAP23, TLK1, RUFY1, AC006116.27, LSMEM1, NRGN, GP9, GLYATL1P2, LY6G6D, GNAZ, NT5M, PIP4K2A, CABP5, BANK1, CMTM2,
DDX11L9, OR2B6, LGALSL, OR2B2, SCGB1C1, TRPC2, SLC9A9, LYPLAL1, ZNF271P, TBXAS1, ZMYND12, TRIM58, MPL, MFSD2B, HACD4, DNM3, NPPA, SCFD2, PKHD1L1, MCEMP1, ITGB3, DDX11L2, DAMA-236L13.19, ZNF438, XXBAC-BPG32J3.20,
MED12L, CCT6A2P, CARD16, OST4, PLEKHA8P1, CPNE5, MMRN1, MYCT1, NCBP2L, GP5, GSTA6P, CTD-3214H19.16, VN1R110P, NEXN, CNST, PF4V1, TRBV28, AC093616.4, ELOVL7, PPP1R2P1, NIPSNAP3B, AGBL5, SCGB1C2, E2F6P4, RP11-142C4.4,
CGRRF1, PRR29, MAX, H2AC6, AQP10, GCSAML, NT5C3AP1, SAXO6, SMOX, TSPAN33, KIF2A, EGF, CCT6A3P, RAB33A, MFAP3L, TLR5, FKBP1B, PDE6H, SPANXN4, RP11-798K23.5, LIPC, FAXDC2, ARHGAP6, FERMT3, PGBD4P1,
LOC100421166, PAIP2, MTFR1L, SKAP2, TRBV5-4, BMP6, TRAPPC3L, PSTPIP2, RSU1, PADI4, H1-6, LY6G6E, CLEC12A, LEPROT, TBPL1, FO538757.2, SMPD4P1, ERLN, TRBV7-5, DMTN, VSIG2, NCOA4, RSPH14, RP11-550F7.1, P2RY1,
ARL15, HGD, RP5-1055C14.6, CETP, PRUNE1, STMP1, CTD-3092A11.1, RP11-578C11.2, LIMS3, TP53TG3D, RARRES2P4, GPR55, RP11-632K20.2, NPL, CCL5, PLEK, BBOF1, MFNG, TZMP1, PARVB, ARHGAP18, MAPRE2, AKAP19, C11orf21, FCER1G,
GMPR, RNF212B, TSPAN2, FAM30B, DOK2, STON2, ZGLP1, H3C10, THEM5, CRBN, CDH20, SNRPN, PGRMC1, ZNF542P, CD226, LPAR5, HEXIM2, FTH1P11, SNN, EFCAB13, DYNLT5, ATL1, TTC33, RAB4A, DRC7,
WHAMMP3, HTR2A, PCYT1B, BTK, CTD-3092A11.3, RPL23AP49, PLA2G12A, GAS2, MYZAP, PRKAR2B, CD244, TRIM10, MMD, PRIMPOL, RPL37AP1, DAB2, PIP5K1B, AF146191.1, VEPH1, H2BC16P, CKLF-CMTM1, PRKCB, AC006116.22, B2M, LAMP5,
TMEM185A, OR7E36P, MFSD1, SLC35D3, ADGRE1, H3P16, SMIM3, DCLRE1A, FLI1, MNDA, GPSM3, PCGF5, FAM30C, FYB1, XPNPEP1, PTPN18, RHOBTB1, ABO, PDZK1IP1, RP11-632K20.7, RARRES2P1, DDX11L1, OR2L13, TPT1P4, YPEL5

Transcription factor: TAL1 (TAL bHLH transcription factor 1, erythroid differentiation factor)
